Gene list: Sapovirus Mc10 excised_polyprotein 1..1720
Species: Homo sapiens
Database: Enrichr library Virus-Host PPI P-HIPSTer 2020
Set type: human proteins that interact, or are predicted to interact, with a virus or viral protein
Resource: http://phipster.org/

Genes (34):
RUVBL1, YWHAQ, ITGA4, SRC, YWHAH, ESR1, ELAVL1, VCP, GRB2, TERF2, APP, CFTR, SFN, EP300, PSMC4, SMAD3, ATM, ARRB2, CTNNB1, YWHAG, YWHAE, UBC, YWHAZ, RBL1, MDM2,
BAG3, YWHAB, TERF1, BRCA1, TK1, STAT3, STAT1, PAICS, RB1
